Set: ribosomal small subunit assembly
Species: Homo sapiens
Database: Harmonizome dataset GO Biological Process Annotations 2015
Description: The aggregation, arrangement and bonding together of constituent RNAs and proteins to form the small ribosomal subunit. (Gene Ontology, GO_0000028)
Link: http://amigo.geneontology.org/amigo/term/GO:0000028
Set type: biological process

Genes (8):
- RPS17 (ribosomal protein S17)
- RPS15 (ribosomal protein S15)
- RPS19 (ribosomal protein S19)
- ERAL1 (Era like 12S mitochondrial rRNA chaperone 1)
- RPS14 (ribosomal protein S14)
- RPSA (ribosomal protein SA)
- RRP7A (ribosomal RNA processing 7 homolog A)
- RPS6 (ribosomal protein S6)
